Organism: Homo sapiens
Source: ChEA3 tissue library, colon
Content: genes co-expressed with the factor in samples of this tissue

Co-expressed genes (300):
ULBP3, PRX, IFNWP2, ZNF878, RPSAP61, PSD2, PALS2, IFITM10, GUCY2D, RTN4R, TIGD3, NUTM2E, SPATA31H1, FAM53A, CFAP161, HSF2, RP11-342M1.6, KCNJ4, AC093616.4, RP11-728K20.1, SIRT1, GPR137B, KCNB2, NUTM2F, TMEM81,
RP11-723O4.6, RP11-1035H13.3, PITHD1, ZNF410, MED6, KRTDAP, HSP90AA6P, UNC5A, CBARP, KLHL15, PCDHAC1, RFPL3S, RP11-496I2.5, ZNF184, FBXO33, RPL32P29, TPST1, UBE2SP2, DYNC1LI1, MSH4, BAZ1A, ATP6V1E1P1, IL27RA, CBR3, PCDHA8,
CDK5R1, IFNA12P, HIPK4, CCSAP, GPER1, IRX2, DNAJA1, CTD-3138B18.4, MEX3C, CDKL4, TWF1P1, ZBTB11, GTF2IP5, DPY19L1P2, DBR1, RP11-342M1.7, WIPI2, CBX8, EIF4BP7, TNFRSF10D, RPS18, SLC25A52, RRN3, CFAP53, ALOXE3,
RP11-723O4.3, HSPA4, ZSCAN21, CFAP45, GARIN1A, S100A5, MATCAP2, DUSP14, ZNF92, NSMCE3, RP11-355O1.7, ZNF286A, LRRC37A15P, EPOP, SLC6A13, RP11-667F9.1, LATS2, RPS19, LA16C-60H5.7, DLX2, H2AZ2, WDR47, CAMSAP1, LRRC8E, CITED1,
ARL13B, COQ10A, KLK7, BEND3P3, RP1-130H16.18, RPL4, HNRNPCP1, TMEM38A, DNA2, GPR156, RPS7, ZRANB1, GTF2B, SPACDR, RP11-174O3.1, RPL37A, RHOT1P3, RP11-849F2.7, PPP4R2, MEX3D, IQCJ-SCHIP1, OSBPL3, YWHAQP7, RIMBP3C, PLD6,
KATNA1, AC024937.2, JAG2, DBIL5P, ARID3C, RPS27P29, RPL17P22, MINAR1, BEGAIN, EEF1GP1, SLC6A3, MFAP3L, EEF1A1P4, RP11-727F15.14, ELOVL3, MEX3B, ENDOU, RP11-959F10.6, ASB10, CTD-2319I12.10, CD55, RPL26, FNDC7, ALLC, PTPRU,
RP11-632K20.2, FBXW10B, CTRB2, IL17B, CDC14B, RANBP6, TEKT3, SUPV3L1, AD000091.3, UXS1, GARIN5B, NOCT, ZSCAN12P1, HABP4, IP6K1, SLC7A5P1, GNAT1, AC004985.12, YY1, MAP2K1, SAMD8, UCP3, TXNL4B, EEF1A1P9, TAF4B,
CLTCL1, PSMC2, IFNWP19, SPATA22, B3GNT4, AC009487.6, RPSAP47, HSP90AB2P, RPS10, RPL22L1, CHRNA10, PTK7, FUT5, RP11-113K21.3, IFNA1, SAR1A, KANSL2, PIP5K1A, INTS2, DUXAP8, GOLGA6A, ANKRD31, RP11-2C24.5, TGIF2-RAB5IF, MED27,
DDN, HSPD1P10, YAP1, TCAF2P1, PNLDC1, AC107982.4, SOCS7, OR4D2, FAM47B, DNAH10, RYR1, EEF2, IFNA2, ZNF143, HOMER1, FSCN1, ANLN, PPT1, TMEM64, ERCC6L, RLF, ZC3HC1, SNX16, TEX29, DCT,
RPSAP53, SPMAP1, ATP6V1C1, ANKRD26P1, PRDX1, SOX8, RPSAP52, CSPG5, PPIAP9, LGALS8, TSPAN33, PLK2, CCDC126, S100A2, CATSPERD, DGCR5, ZNF77, ZNF263, VARS2, CCDC62, PCDHA1, RPL6, TNXA, CNP, DNAI2,
STOX1, RSL1D1, FOXD4L1, SLC25A20P1, CBX4, ATP6V1H, TAS1R1, RP11-849F2.10, CTB-164L20.1, ZNF174, MICU1, COX8C, WDR45BP1, EEF1DP8, DHDH, NKRF, SMARCA5, ADAM5, FOXK2, CTD-2666L21.1, HOXA1, PSMB7, EVPLL, RHEBL1, TRIP6,
CTD-2008P7.6, NBEAP3, KYAT1, RPL36AP15, CYP2U1, CCNB1IP1P1, SMG8, PMS2CL, RBBP5, ARHGEF4, VHLL, BEND3, XPC, C20orf173, IL31, CASTOR2, PLLP, FABP12, FAM220A, RNF148, NKX2-5, RPL5, PSMC1, RP11-1415C14.3, YWHAG

Transcription factor: ZBTB46 (zinc finger and BTB domain containing 46)
